Organism: Homo sapiens
Source: Harmonizome dataset HuGE Navigator Gene-Phenotype Associations
Set type: phenotype
Association: gene-phenotype associations by automated GWAS curation
Measurement: genetic association by text-mining

Genes (60):
ADAMTS3 ANP32A ASPN BAG6 BCL9 BMP5 CALM1 CALM2 CAMK2B COG5 COL10A1 COL11A1 COL1A1 COL2A1 COL9A1 COL9A2 COL9A3 COMP COMT CXCL8 DIO2 DOT1L DVL2 ESR1 FRZB
FTO FZD5 GDF5 GHR GHRHR GPR22 HFE HLA-DRB1 IGFBP7 IL1A IL1B IL1RN IL6 LRCH1 LRP5 LRP6 MEFV MMP1 MMP13 MMP3 NCOA3 PTGS2 SFRP1 SFRP4 SMAD3
SOST TCF7L1 TENT5A TGFB1 VDR VEGFA WNT1 WNT10A WNT16 WNT4

Gene set: Osteoarthritis, Hip
